# UCCUCUC

Organism: Homo sapiens
Source: miEAA, miRBase Seed family mature

microRNAs (1):
- hsa-miR-7111-3p
